KLF12
Homo sapiens, Harmonizome dataset Pathway Commons Protein-Protein Interactions

Kruppel-like factor 12. Activator protein-2 alpha (AP-2 alpha) is a developmentally-regulated transcription factor and important regulator of gene expression during vertebrate development and carcinogenesis. The protein encoded by this gene is a member of the Kruppel-like zinc finger protein family and can repress expression of the AP-2 alpha gene by binding to a specific site in the AP-2 alpha gene promoter. Repression by the encoded protein requires binding with a corepressor, CtBP1. Two transcript variants encoding different isoforms have been found for this gene. [provided by RefSeq, Jul 2008] (NCBI Entrez Gene Database, 11278)

Link: http://www.ncbi.nlm.nih.gov/gene/11278
Set type: interacting protein
Association: protein-protein associations from low-throughput or high-throughput protein-protein interaction data
Measurement: association by data aggregation

Genes (3):
- APP (amyloid beta precursor protein)
- CTBP1 (C-terminal binding protein 1)
- EHMT2 (euchromatic histone lysine methyltransferase 2)
